hsa-miR-302a
Homo sapiens, Harmonizome dataset TargetScan Predicted Nonconserved microRNA Targets

Link: http://www.targetscan.org/cgi-bin/targetscan/vert_70/targetscan.cgi?mirg=hsa-miR-302a
Set type: microRNA
Association: target gene-microRNA associations predicted using nonconserved miRNA seed sequences
Measurement: association by computational motif search

Genes (378):
ZNF776, LARP1B, SZT2, SLC16A10, GUCA1C, NSMCE3, KDM7A, FAM50B, JAK1, HOXD8, MYO15A, DCAF6, PIK3CA, MIB1, COG5, C6orf15, GSTM3, ARL4D, PHF12, MICA, SETD9, CROT, MFAP5, ZNF77, CXCL1,
TCAIM, LRRC66, PDE4D, MED8, NFX1, APOBEC4, SLC45A2, VPS35, UQCC6, USB1, MACIR, EPS8, ANKRD29, TET2, DYRK2, TMEM86A, ZKSCAN1, CYBB, PNN, MLH1, RFX3, AIFM1, CYB5D2, KRTAP1-3, TRIM6,
GPCPD1, HFE, ANKRD55, PLA2G3, TPD52L3, ST7L, SHC4, MTCP1, ADAMTSL5, THAP5, GPR65, MRPL42, TMEM62, MAGEH1, BCLAF1, RFLNA, PPM1L, RBM44, CT55, OXR1, ZNF664-RFLNA, FYB2, HABP4, CRHBP, BCL2L15,
KHK, KIR2DS5, KIR2DS2, SLC2A2, CLEC2B, MARCHF11, SLC15A2, KIR2DS4, LINC02874, ADAT2, SMNDC1, RCOR3, KIF5B, MASP1, TIMM17A, MANEA, POLE3, SERF1A, ERCC4, WDR5B, ZNF629, C2CD4A, TRDN, ZFP1, HOXA11,
SEMA3C, ZNF250, SERF1B, CCP110, PKHD1, LGI2, BHMT, ALDOB, RNASE4, ZNF568, GMCL1, LAMP5, DRAM1, OLFM3, GRM5, SEC23A, KLHL24, MBLAC2, GLCE, PTPMT1, CABLES1, MED17, ASB13, ACADVL, PLAC8,
H2AZ2, AGGF1, GOLGA7, NHLRC2, ABCA10, ABCG2, EPHA5, CYP4V2, ZC3H11A, SCARA5, GUCY1A1, RNH1, SYT13, PTPRO, CNRIP1, RPGR, CATSPER2, UQCC3, GDAP2, FAHD1, GTPBP4, CEP55, KIR3DS1, LMOD3, ENTPD5,
ATP11AUN, FAM13B, ZIM3, ZNF474, PDCD2, ATP6V1C2, CAMK2N1, SLC5A3, GALNT15, TRIM9, VSIG10L, SAP18, GPR34, MSL1, CTSS, LINC02914, GNPDA2, RBM46, ZSCAN5B, SLC35D3, RBM34, RBBP9, CYB5R4, SDHAF3, CILP,
ERBB3, OR51E1, ATP6V1B2, AUNIP, DCUN1D4, TBC1D8B, GALNT3, ZNF532, ARHGAP20, LAMP3, LRRC10, MYO19, CD36, NEUROD6, CLLU1, MXD3, XPNPEP3, NLRP3, SUSD1, FMR1, RELA, SPIDR, PDE8A, BCL10, KIR2DL2,
TMEM154, FAM13C, STXBP1, UFL1, NOL8, SOX1, SAC3D1, KIR2DL1, JMY, FAM3C, MCM10, ITSN2, FMN1, TEX56P, C19orf44, ACVR1C, VPS53, AGTR2, ESS2, PRAF2, IGHMBP2, GNGT2, CARF, RPS6KA5, CLEC4D,
WHAMM, CYTH3, NR4A3, ZNF239, IDI2, GPR82, HECTD2, PNPLA3, GLO1, FAM110C, SPACA4, TCHHL1, SLC35F5, RGS9BP, ALDH1L2, IHO1, HNF4G, DCAF5, BCAP29, BRWD1, PTK2, CA12, VWA5A, ADGRE2, TGM2,
SAMD12, ABRA, FGL2, UBR3, PRPF38A, KCNK15, TXNDC8, SH2D7, ANKRD45, NRCAM, CLSTN1, PAF1, GABPB1, DMP1, FEZ2, CASP14, ZNF229, PGRMC1, TRMT9B, SOCS5, AGPS, C18orf32, SRRT, DDIAS, SFTPA1,
TMEM202, H2AJ, STBD1, ZNF711, FNDC7, ZNF799, PPP3R2, EZH1, AKAP19, MRPL24, CACUL1, ALCAM, SEMA4D, SCIMP, FBXO40, ZNF443, ARID4B, MYL12B, USP9X, CEP164, MAGI1, KMT5B, RNASEL, ABHD15, ACSBG2,
NSD2, DCTN4, TSEN2, SUZ12, ZNF737, COL4A2, PGBD5, DPF3, CPNE1, SAXO1, GK5, DCLK1, SLC11A1, PCDHAC1, PBK, AMOTL1, PNLIPRP3, CPA3, MIR646HG, MYO10, PRRG4, MPZL2, MYSM1, PANX1, ZKSCAN8,
MARK1, KAZN, RPL17-C18orf32, GRIA1, MARCHF5, PRDM10, DDA1, DCUN1D5, KICS2, EGFR, RABGAP1, SERPINA10, RTN4IP1, ZNF25, MTURN, AOPEP, PCDHA2, PCDHAC2, KBTBD8, SLK, CHL1, GHITM, DIP2A, C9orf72, C16orf89,
IRF5, APCS, CARINH, PCDHA9, PCDHA8, PCDHA5, PCDHA7, PCDHA6, PCDHA1, PCDHA3, FNDC9, DYNC1LI2, PCDHA4, PLPPR5, RPS20, ZNF236, PLAC1, DPY19L3, RNF103-CHMP3, RNF169, PCDHA13, PCDHA10, PCDHA11, PCDHA12, SPATA31D4,
SH3TC2, BTN3A1, CHMP3
